Relations of Homo sapiens IDH3G in MSigDB transcription factor motif sets, through Pathway Commons

IDH3G has its expression controlled by E2F1; E4F1; ESR1; ESRRA; GABPA; GABPB2; LEF1; NRF1; SP1; YY1.